Organism: Homo sapiens
Source: miEAA, miRPathDB GO Molecular function mature

microRNAs (6):
- hsa-miR-1255a
- hsa-miR-1255b-5p
- hsa-miR-221-3p
- hsa-miR-6731-5p
- hsa-miR-6878-5p
- hsa-miR-8085

microRNA set: phosphoserine residue binding
